Organism: Drosophila melanogaster
Source: Alliance of Genome Resources curated wild-type expression

Genes expressed here (1):
- CG17646 (uncharacterized protein): (adult stage, in situ reporter)

Structure: mushroom body medial lobe arborizing neuron 5
A neuron, which is part of a cluster of approximately 5 neurons per brain hemisphere, whose cell body is located on the inferior neuropils, anterior to the vertical lobe of the adult brain. The cell body fiber travels medially and arborizes in the inferior neuropils above the middle part of the medial lobe. The main fibers then intermingle with the MB-M4 neurons and enter the medial lobe through the same pathway as MB-M4.
Identifier: FBbt:00100233
Synonyms: MB-M5
Parent terms: is a supraesophageal ganglion neuron; is a adult interneuron; is a mushroom body extrinsic neuron; part of adult brain
